Organism: Gallus gallus
Source: Gene Ontology annotations
Aspect: cellular component
Evidence codes: IBA biological aspect of ancestor

Genes annotated directly: is active in, IBA (10):
- FRY (FRY microtubule binding protein)
- SEPTIN12 (septin 12)
- SEPTIN14 (septin 14)
- SEPTIN2 (septin 2)
- SEPTIN2L (septin 2 like)
- SEPTIN3 (septin 3)
- SEPTIN4 (septin 4)
- SEPTIN6 (septin 6)
- SEPTIN7 (septin 7)
- SEPTIN9 (septin 9)

Further genes annotated to more specific terms (38):
- MYLK (myosin light chain kinase)
- RACGAP1 (Rac GTPase activating protein 1)
- PSD (pleckstrin and Sec7 domain containing)
- LIMA1 (LIM domain and actin binding 1)
- SPIRE2 (spire-type actin nucleation factor 2)
- RHOA (ras homolog family member A)
- ANLN (anillin actin binding protein)
- RAB11FIP4 (RAB11 family interacting protein 4)
- RHOC (ras homolog family member C)
- CEP55 (centrosomal protein 55)
- DIAPH3 (diaphanous related formin 3)
- ECT2 (epithelial cell transforming 2)
- PSTPIP1 (proline-serine-threonine phosphatase interacting protein 1)
- NDE1 (nudE neurodevelopment protein 1)
- MASTL (microtubule associated serine/threonine kinase like)
- MYH10 (myosin, heavy chain 10, non-muscle)
- RAB21 (RAB21, member RAS oncogene family)
- RTKN (rhotekin)
- MYH9 (myosin, heavy chain 9, non-muscle)
- ARF6 (ADP ribosylation factor 6)
- PKN2 (protein kinase N2)
- ARHGAP19 (Rho GTPase activating protein 19)
- HTR3A (5-hydroxytryptamine receptor 3A)
- HMCN1 (hemicentin 1)
- STAMBP (STAM binding protein)
- PDXP (pyridoxal phosphatase)
- RALA (RAS like proto-oncogene A)
- RAB11FIP3 (RAB11 family interacting protein 3)
- PKN3 (protein kinase N3)
- ZFYVE19 (zinc finger FYVE-type containing 19)
- MAEA (macrophage erythroblast attacher, E3 ubiquitin ligase)
- SSH1 (slingshot homolog 1 (Drosophila))
- LOC107051263 (fibronectin type III and SPRY domain-containing protein 1-like)
- RAB11A (RAB11A, member RAS oncogene family)
- LOC429032 (rac GTPase-activating protein 1-like)
- SVIL (supervillin)
- NF2 (neurofibromin 2)
- EXOC7 (exocyst complex component 7)

GO term: cell division site
The eventual plane of cell division (also known as cell cleavage or cytokinesis) in a dividing cell. In Eukaryotes, the cleavage apparatus, composed of septin structures and the actomyosin contractile ring, forms along this plane, and the mitotic, or meiotic, spindle is aligned perpendicular to the division plane. In bacteria, the cell division site is generally located at mid-cell and is the site at which the cytoskeletal structure, the Z-ring, assembles.
Identifier: GO:0032153
Synonyms: cell division plane
Parent terms: is a cellular anatomical structure
Child terms with annotated genes: actomyosin contractile ring (4); cleavage furrow (38); equatorial cell cortex (1)
